# sulfate activation for sulfonation

Organism: Mus musculus
Source: MouseCyc, ConsensusPathDB

Genes (2):
Papss2 Papss1
